Organism: Homo sapiens
Source: Harmonizome
Statements describing functions of genes distilled from biomedical publications

## aminoacyl
Genes: POLG, RARS1, SDCBP

## mirna373
Genes: MIR372, MIR373

## dickkopf
Genes: DKK3, SOST, WIF1, WNT5A, WNT9A

## slits
Genes: CXCL12, CXCR4, SLIT1, SLIT2, SLIT3

## mir2195p
Genes: EGFR, GPC3, MIR219A1, NEWENTRY

## mir196
Genes: BACH1, HMOX1, MIR196A1

## padi4
peptidyl arginine deiminase, type IV. This gene is a member of a gene family which encodes enzymes responsible for the conversion of arginine residues to citrulline residues. This gene may play a role in granulocyte and macrophage development leading to inflammation and immune response. [provided by RefSeq, Jul 2008] (NCBI Entrez Gene Database, 23569)
Genes: CBX5, ELK1, FOS, HLA-DRB1, NPM1, PADI4

## succeeded
Genes: GPR132, IGF1

## ether
An organooxygen compound with formula ROR, where R is not hydrogen. (Chemical Entities of Biological Interest Ontology, CHEBI_25698)
Genes: AGPS, FAR1, FAR2, KCNH1, KCNH2, NCEH1

## android
Genes: ABCA1, LEP, SCARB1, SERPINE1

## surf
Genes: CASR, ETF1, GSPT1, SMG1, UPF1

## trachoma
A commensal bacterial infectious disease that results_in infection located_in eye, has_material_basis_in Chlamydia trachomatis (A, B, Ba and C serovars), which is transmitted_by contact with eye discharge from the infected person and transmitted_by congenital method. The infection causes eyelid to turn inward which makes eyelashes to scratch the cornea. (Human Disease Ontology, DOID_11265)
Genes: CXCL8, FOXP3, HLA-C, IL17A, KIR2DL2, KIR2DL3

## pseudomyogenic
Genes: FOSB, SERBP1

## p94
Genes: CAPN3, TTN

## slp5
Genes: CFTR, RAB27A, SCNN1G, SYTL5, UNC13D

## pp14
Genes: FOXP3, PAEP, PTPRC

## ostium
Genes: PTPN11, TBX20

## das
Genes: ADORA2A, ADORA3, COMT, DRD2, TNFRSF10C

## spotty
Genes: MKI67, TP53

## te671
Genes: PTGDS, PTGS2, TFAP2B, USF1

## yemenite
Genes: ABCB1, CERKL, LRRK2, TTR

## ee3
Genes: TMEM185A, TMEM185B

## nmdars
Genes: CAMK2A, CASK, DLG1, EPB41L3, GRIN2B, NEFL

## dcp1
Genes: ACE, CPEB1, DCP1A, DCP2, EDC3, EDC4

## pex4
Genes: MDM2, TP53

## mir133ab
Genes: MIR1-1, MIR133B, MIR208A

## ttc
Genes: ERCC1, ERCC4, FMR1, HLA-B, HLA-DPB1, IL18

## sst5
Genes: DRD2, SSTR1, SSTR2, SSTR3, SSTR4, SSTR5

## esco1
establishment of sister chromatid cohesion N-acetyltransferase 1. ESCO1 belongs to a conserved family of acetyltransferases involved in sister chromatid cohesion (Hou and Zou, 2005 [PubMed 15958495]).[supplied by OMIM, Mar 2008] (NCBI Entrez Gene Database, 114799)
Genes: CHTF18, ESCO1, MRE11

## p011
Genes: CHAF1B, EDNRB, HJURP, PDLIM4


Collection: GeneRIF Biological Term Annotations
